# release of cytochrome c from mitochondria (GO:0001836)

Organism: Gallus gallus
Source: miEAA, GO Annotations indirect mature

microRNAs (1):
gga-miR-16-5p
